Organism: Homo sapiens
Source: Alliance of Genome Resources disease annotations
Evidence codes: IAGP association of genotype and phenotype

Associated genes (1):
- GTF2E2 (general transcription factor IIE subunit 2): implicated, IAGP

Disease: nonphotosensitive trichothiodystrophy 6
A nonphotosensitive trichothiodystrophy that has material basis in homozygous or compound heterozygous mutation in the GTF2E2 gene on chromosome 8p12.
Identifier: DOID:0111872
Synonyms: trichothiodystrophy-6; TTD6
Parent terms: is a autosomal recessive disease; is a nonphotosensitive trichothiodystrophy
